Organism: Danio rerio
Source: Alliance of Genome Resources disease annotations
Evidence codes: IEA electronic annotation

Associated genes (20):
- atp5f1b (ATP synthase F1 subunit beta): implicated via orthology, IEA based on ATP5F1B (Hsa)
- sprb (sepiapterin reductase b): implicated via orthology, IEA based on SPR (Hsa)
- actb2 (actin, beta 2): implicated via orthology, IEA based on ACTB (Hsa)
- gnal (G protein subunit alpha L): implicated via orthology, IEA based on Gnal (Rno)
- scp2a (sterol carrier protein 2a): implicated via orthology, IEA based on SCP2 (Hsa)
- tor1l1 (torsin family 1 like 1): implicated via orthology, IEA based on Torsin (Dme)
- spra (sepiapterin reductase a): implicated via orthology, IEA based on SPR (Hsa)
- lipt2 (lipoyl(octanoyl) transferase 2): implicated via orthology, IEA based on LIP2 (Sce)
- penkb (proenkephalin b): marker via orthology, IEA based on Penk (Rno)
- atp2b4 (ATPase plasma membrane Ca2+ transporting 4): marker via orthology, IEA based on Atp2b4 (Rno)
- gch2 (GTP cyclohydrolase 2): implicated via orthology, IEA based on FOL2 (Sce), GCH1 (Hsa)
- atcayb (ATCAY kinesin light chain interacting caytaxin b): implicated via orthology, IEA based on Atcay (Rno)
- ube3c (ubiquitin protein ligase E3C): implicated via orthology, IEA based on UBE3C (Hsa)
- scp2b (sterol carrier protein 2b): implicated via orthology, IEA based on SCP2 (Hsa)
- gch1 (GTP cyclohydrolase 1): implicated via orthology, IEA based on GCH1 (Hsa)
- atcaya (ATCAY kinesin light chain interacting caytaxin a): implicated via orthology, IEA based on Atcay (Rno)
- timm8a (translocase of inner mitochondrial membrane 8 homolog A (yeast)): implicated via orthology, IEA based on TIMM8A (Hsa)
- actb1 (actin, beta 1): implicated via orthology, IEA based on ACTB (Hsa)
- tor1l3 (torsin family 1 like 3): implicated via orthology, IEA based on Torsin (Dme)
- tor2a (torsin family 2, member A): implicated via orthology, IEA based on Torsin (Dme)

Further genes annotated to more specific terms (54):
ano3, aopep, atp1a3a, atp1a3b, atp5mc1, atp5mc3a, atp5mc3b, cacna1aa, cacna1ab, col6a3, drd5a, eif2ak2, fbxo7, fitm1l, fitm2, hpca, kcnma1a, kcnma1b, kcnn2, kctd17, kctd2, kctd5a, kmt2ba, kmt2bb, mecr,
mhc2d8.45b1, mhc2dab, mhc2dbb, mhc2dcb, mhc2dgb, mt-atp6, nup54, pla2g6, pnkd, prkra, prrt2, sgce, shq1, slc18a2, slc2a1a, slc2a1b, slc30a10, slc39a14, slc6a2, slc6a3, taf1, tbc1d24, th, thap1, timm13,
timm8b, vps11, vps16, zgc:65894

Disease: dystonia
A movement disease that is characterized by involuntary muscle contractions causing repetitive or twisting movements.
Identifier: DOID:543
Synonyms: adult-onset dystonia; adult onset dystonias; adult onset idiopathic focal dystonias; adult onset idiopathic torsion dystonias; autosomal dominant familial dystonia; Autosomal Recessive Familial Dystonia
Parent terms: is a movement disease; is a Dyskinesias
Child terms with annotated genes: deafness-dystonia-optic neuronopathy syndrome (3); generalized dystonia (8); focal dystonia (11); multifocal dystonia (2); segmental dystonia (1); autosomal recessive Segawa syndrome (1); Parkinson's disease 14 (1); dystonia 28, childhood-onset (2); dystonia 30 (1); dystonia 31 (1); dystonia 32 (1); dystonia 33 (1); dystonia 35, childhood-onset (1); dystonia 37, early-onset with striatal lesions (1); paroxysmal nonkinesigenic dyskinesia 3 (2); early-onset dystonia and/or spastic paraplegia (3); dopamine transporter deficiency syndrome (3); hypermanganesemia with dystonia (2); Siddiqi syndrome (2); childhood-onset dystonia with optic atrophy and basal ganglia abnormalities (1); myoclonic dystonia (5); DOPA-responsive dystonia (2); dystonia 9 (2); glucose transporter type 1 deficiency syndrome 2 (2); paroxysmal nonkinesigenic dyskinesia 1 (1); dystonia 12 (3); sepiapterin reductase deficiency (2); Rolandic epilepsy-paroxysmal exercise-induced dystonia-writer's cramp syndrome (1); Leber hereditary optic neuropathy and dystonia (1); Episodic Kinesigenic Dyskinesia (1)
